regulation of tumor necrosis factor production
Canis lupus familiaris, Gene Ontology annotations

Any process that modulates the frequency, rate or extent of tumor necrosis factor production.

Identifier: GO:0032680
Synonyms: regulation of cachectin production; regulation of TNF production; regulation of TNF-alpha production; regulation of tumor necrosis factor-alpha production
Parent terms: is a regulation of tumor necrosis factor superfamily cytokine production
Regulates: regulates tumor necrosis factor production
Child terms with annotated genes: negative regulation of tumor necrosis factor production (25); positive regulation of tumor necrosis factor production (50)
Aspect: biological process
Evidence codes: IEA electronic annotation

Genes annotated directly: involved in, IEA (4):
ZFP36, LTF, CX3CR1, MAPKAPK2

Further genes annotated to more specific terms (71):
- STAT3 (signal transducer and activator of transcription 3)
- TNFRSF8 (TNF receptor superfamily member 8)
- AKAP8 (A-kinase anchoring protein 8)
- WNT5A (Wnt family member 5A)
- CD84 (CD84 molecule)
- MAVS (mitochondrial antiviral signaling protein)
- TGFB1 (transforming growth factor beta 1)
- BPI (bactericidal permeability increasing protein)
- FZD5 (frizzled class receptor 5)
- LEP (leptin)
- ARHGEF2 (Rho/Rac guanine nucleotide exchange factor 2)
- TLR9 (toll like receptor 9)
- PLCG2 (phospholipase C gamma 2)
- SYT11 (synaptotagmin 11)
- NR1H4 (nuclear receptor subfamily 1 group H member 4)
- SELENOK (selenoprotein K)
- LBP (lipopolysaccharide binding protein)
- C5AR2 (complement C5a receptor 2)
- ISL1 (ISL LIM homeobox 1)
- CD2 (CD2 molecule)
- LY96 (lymphocyte antigen 96)
- IL27RA (interleukin 27 receptor subunit alpha)
- FADD (Fas associated via death domain)
- GAS6 (growth arrest specific 6)
- RARA (retinoic acid receptor alpha)
- CACTIN (cactin, spliceosome C complex subunit)
- OAS3 (2'-5'-oligoadenylate synthetase 3)
- THBS1 (thrombospondin 1)
- IL12B (interleukin 12B)
- OAS2 (2'-5'-oligoadenylate synthetase 2)
- TWIST1 (twist family bHLH transcription factor 1)
- HMGB1 (high mobility group box 1)
- RIPK2 (receptor interacting serine/threonine kinase 2)
- IL6 (interleukin 6)
- DEFB114 (defensin beta 114)
- DHX9 (DExH-box helicase 9)
- NLRC3 (NLR family CARD domain containing 3)
- CLU (clusterin)
- TIRAP (TIR domain containing adaptor protein)
- NFKBIL1 (NFKB inhibitor like 1)
- SPHK2 (sphingosine kinase 2)
- PYCARD (PYD and CARD domain containing)
- SLAMF1 (signaling lymphocytic activation molecule family member 1)
- SELENOS (selenoprotein S)
- POMC (proopiomelanocortin)
- ARRB2 (arrestin beta 2)
- FCGR2B (Fc fragment of IgG receptor IIb)
- TLR1 (toll like receptor 1)
- SYK (spleen associated tyrosine kinase)
- MIF (macrophage migration inhibitory factor)
- ILRUN (inflammation and lipid regulator with UBA-like and NBR1-like domains)
- PTPN22 (protein tyrosine phosphatase non-receptor type 22)
- VSIR (V-set immunoregulatory receptor)
- CCR2 (C-C motif chemokine receptor 2)
- TLR4 (toll like receptor 4)
- CIDEA (cell death inducing DFFA like effector a)
- SETD4 (SET domain containing 4)
- ARFGEF2 (ADP ribosylation factor guanine nucleotide exchange factor 2)
- PSEN1 (presenilin 1)
- ADAM10 (ADAM metallopeptidase domain 10)
- RIPK1 (receptor interacting serine/threonine kinase 1)
- GHRL (ghrelin and obestatin prepropeptide)
- FCGR1A (Fc fragment of IgG receptor Ia)
- IL23A (interleukin 23 subunit alpha)
- PTPRC (protein tyrosine phosphatase receptor type C)
- OAS1 (2'-5'-oligoadenylate synthetase 1)
- HAVCR2 (hepatitis A virus cellular receptor 2)
- MMP8 (matrix metallopeptidase 8)
- EPHB2 (EPH receptor B2)
- FRMD8 (FERM domain containing 8)
- TLR3 (toll like receptor 3)
